GO term: solute:proton symporter activity
Species: Schizosaccharomyces pombe
Database: Gene Ontology annotations
Description: Enables the transfer of a solute or solutes from one side of a membrane to the other according to the reaction: solute(out) + H+(out) = solute(in) + H+(in).
Identifier: GO:0015295
Synonyms: solute:hydrogen symporter activity
Parent terms: is a proton transmembrane transporter activity; is a solute:monoatomic cation symporter activity
Child terms with annotated genes: carbohydrate:proton symporter activity (8); myo-inositol:proton symporter activity (2); malate:proton symporter activity (1); thiamine:proton symporter activity (1); succinate:proton symporter activity (1)
Aspect: molecular function
Evidence codes: IBA biological aspect of ancestor; IMP mutant phenotype

Genes annotated directly (2):
- SPOM_SPAC1B3.15C (vitamin H transporter): enables, IBA
- vht1 (plasma membrane vitamin H transmembrane transporter Vht1): enables, IMP PMID:12557275; IBA

Further genes annotated to more specific terms (12):
ght3 ght5 mae1 thi9 ght8 sut1 ght2 ght1 itr2 ght4 itr1 ght6
